Disease: autosomal recessive spastic paraplegia type 71
Species: Homo sapiens
Database: GenCC gene-disease validity submissions
Identifier: MONDO:0018423

Genes (1):
- ZFR (zinc finger RNA binding protein): supportive (autosomal recessive, Orphanet) PMID:24482476
